Isolated thyroid-stimulating hormone deficiency
Homo sapiens, Orphanet rare diseases and associated genes

A type of central congenital hypothyroidism, a permanent thyroid deficiency that is present from birth, characterized by low levels of thyroid hormones due to a deficiency in TSH synthesis.

Identifier: ORPHA:90674
Parent terms: is a Non-acquired pituitary hormone deficiency; is a Central congenital hypothyroidism

Associated genes (1):
- TSHB (thyroid stimulating hormone subunit beta): disease-causing germline mutation(s), PMID:12930599 PMID:20537182 PMID:22851492
